microRNA set: regulation of microtubule anchoring at centrosome (GO:0150101)
Species: Homo sapiens
Database: miEAA, GO Annotations indirect mature

microRNAs (68):
hsa-let-7a-3p hsa-let-7b-3p hsa-let-7f-1-3p hsa-let-7f-2-3p hsa-miR-1185-1-3p hsa-miR-1185-2-3p hsa-miR-1246 hsa-miR-1277-5p hsa-miR-129-1-3p hsa-miR-1297 hsa-miR-155-5p hsa-miR-15a-5p hsa-miR-15b-5p hsa-miR-16-5p hsa-miR-182-5p hsa-miR-183-5p hsa-miR-190a-3p hsa-miR-1910-5p hsa-miR-195-5p hsa-miR-199a-5p hsa-miR-203a-3p hsa-miR-224-5p hsa-miR-26a-1-3p hsa-miR-26a-5p hsa-miR-26b-5p
hsa-miR-27a-3p hsa-miR-29a-3p hsa-miR-29a-5p hsa-miR-29b-3p hsa-miR-3065-3p hsa-miR-33a-3p hsa-miR-346 hsa-miR-3606-3p hsa-miR-369-3p hsa-miR-374a-5p hsa-miR-374b-5p hsa-miR-377-3p hsa-miR-383-3p hsa-miR-409-3p hsa-miR-409-5p hsa-miR-410-3p hsa-miR-425-5p hsa-miR-4465 hsa-miR-4643 hsa-miR-4789-5p hsa-miR-501-5p hsa-miR-5011-5p hsa-miR-513a-3p hsa-miR-513c-3p hsa-miR-548c-3p
hsa-miR-5683 hsa-miR-5692b hsa-miR-5692c hsa-miR-5697 hsa-miR-6083 hsa-miR-616-5p hsa-miR-6787-3p hsa-miR-744-5p hsa-miR-769-5p hsa-miR-8064 hsa-miR-8485 hsa-miR-877-3p hsa-miR-9-5p hsa-miR-92a-3p hsa-miR-942-5p hsa-miR-96-5p hsa-miR-98-3p hsa-miR-99b-3p
